Organism: Homo sapiens
Source: Harmonizome dataset HMDB Metabolites of Enzymes
Set type: metabolite
Association: protein-metabolite associations by manual literature curation
Measurement: association by literature curation

Genes (34):
APOA1, APOA4, APOA5, APOB, APOC3, APOE, CD36, CEL, CES1, CETP, CPT1A, CPT1B, CPT2, DGAT1, DGAT2, LIPA, LIPC, LIPE, LIPF, LIPG, LPL, MGLL, MOGAT1, MOGAT2, MOGAT3,
MTTP, P4HB, PLB1, PNLIP, PNLIPRP1, PNLIPRP2, PNPLA3, PNPLA4, SLC27A1

Gene set: TG(20:4(5Z,8Z,11Z,14Z)/16:0/20:4(5Z,8Z,11Z,14Z))
Link: http://www.hmdb.ca/metabolites/HMDB54034
